GO term: rRNA transcription
Species: Candida albicans SC5314
Database: Gene Ontology annotations
Description: The synthesis of ribosomal RNA (rRNA), any RNA that forms part of the ribosomal structure, from a DNA template.
Identifier: GO:0009303
Parent terms: is a DNA-templated transcription; is a rRNA metabolic process
Child terms with annotated genes: nucleolar large rRNA transcription by RNA polymerase I (5); 5S class rRNA transcription by RNA polymerase III (3)
Aspect: biological process
Evidence codes: IMP mutant phenotype; ISO sequence orthology

Genes annotated directly (6):
- CBF1 (Cbf1p): acts upstream of or within, IMP PMID:20231876
- TBF1 (Tbf1p): acts upstream of or within, IMP PMID:20231876; IMP PMID:18342603
- TOR1 (phosphatidylinositol kinase-related protein kinase): acts upstream of or within, IMP PMID:20231876
- CDL1 (Cdl1p): acts upstream of or within, ISO PMID:19745116
- FHL1 (Fhl1p): acts upstream of or within, IMP PMID:20231876
- IFH1 (Ifh1p): acts upstream of or within, IMP PMID:20231876

Further genes annotated to more specific terms (8):
- CAALFM_C110920WA (transcription factor TFIIIC subunit)
- CAALFM_C202630WA (uncharacterized protein)
- CAALFM_C401910WA (transcription factor TFIIIC subunit)
- CAALFM_C404510WA (transcription factor TFIIIC subunit)
- CAALFM_C406090CA (uncharacterized protein)
- CAALFM_CR04310CA (uncharacterized protein)
- RPA190 (DNA-directed RNA polymerase I core subunit)
- RRN11 (Rrn11p)
